# motile cilium

Organism: Homo sapiens
Source: Harmonizome dataset COMPARTMENTS Curated Protein Localization Evidence Scores
Set type: cellular component
Association: protein-cellular component associations by integrating evidence from manual literature curation
Measurement: association by literature curation

A cilium which has a variable arrangement of axonemal microtubules, contains molecular motors, and beats with a characteristic whip-like pattern that promotes cell motility or transport of fluids and other cells across a cell surface. Motile cilia are typically found in multiple copies on epithelial cells that line the lumenal ducts of various tissues. Motile cilia may also function as sensory organelles. (Gene Ontology, GO_0031514)

Genes (215):
DNAH11, UNC119B, UMOD, CCSAP, SPTBN5, PRKACA, PKD2, TPGS1, TMEM67, IFT140, AKAP4, B9D1, TMEM237, PARD3, ODF2, TAS2R30, DYNLT4, CFAP20, CEP41, RSPH1, TTC8, MKS1, RHO, RPGR, TTLL6,
RP2, OXCT2, DNAH9, DNAH5, MACIR, FAM161A, CEP19, OFD1, DNAI1, RPGRIP1L, BBS7, NPHP1, B9D2, POC1A, POC1B, KIAA0586, SCNN1A, SEPTIN12, TBC1D7, PKHD1, TBC1D30, RTTN, ROPN1B, ARL6, AHI1,
BBS9, TEKT1, PTPN23, BBS2, TEKT2, BBS1, TMEM216, DZIP1L, DYNC2I2, GUCA1C, SPA17, GUCA1A, GUCY2D, ABCA4, GNGT1, CPLANE2, ROPN1L, WDR35, PROM1, GUCA1B, RAB3IP, GNAT1, GNAT2, BBS4, CEP290,
PDE6A, CABYR, PDE6B, PGAM4, CROCC, SLC26A3, SEPTIN2, DRC4, CATSPERD, TMEM231, GUCY2F, CC2D2A, TMEM17, CEP20, OPN1MW2, PDE6G, CABS1, SLC26A6, TTBK2, WDR19, OPN1LW, GNB1, OPN1SW, OPN1MW, RAB28,
EVC, ARL13B, BBOF1, NHERF1, CIMAP3, GRK1, TCTN1, NAPEPLD, IFT57, DHRS3, SORD, TOPORS, DZIP1, TSSK1B, TCTN2, IFT88, DNAAF19, IFT81, DRC7, SPAG16, IFT27, IFT74, SPEF1, RSPH4A, TEKT3,
BBS5, IFT46, SPAG4, RSPH9, IFT52, CATSPER3, SHANK2, CATSPER1, SHANK3, SLC25A31, ENKUR, TEKT4, SLC9C1, CATSPER2, SPAG6, IFT172, PSEN2, PSEN1, MKKS, CASK, EPS15, CBY1, PHLPP2, SSNA1, ACTL7A,
CATSPERG, KCTD10, IFT54, CATSPER4, IRS1, KLC2, KLC3, MNS1, GLIPR1L1, C2CD3, TSPEAR, IFT56, PCNT, PACRG, IQUB, RNF38, KIF5B, LDHC, IFT122, TUBG1, CNGA3, CNGA1, SMO, PTCHD3, EZR,
FLACC1, ROM1, SPEF2, PGK2, AK1, LDHA, FSCB, CDHR1, KNCN, HIF1A, SEPTIN4, NME5, TXNDC2, TXNDC8, NME7, APP, TSGA10, GSTM3, AK2, AKT1, AKAP3, AKAP9, PRPH, GAPDHS, PCM1,
RAB8A, IFT20, OAZ3, RAB8B, SSTR3, CLTB, NEDD1, DRD2, ODF4, PFKM, SPAG17, DISC1, CETN2, CETN3, SLIRP
